Organism: Homo sapiens
Source: Rat Genome Database disease ontology annotations
Evidence codes: EXP inferred from experiment; IAGP association of genotype and phenotype

Genes annotated directly (2):
- P4HB (prolyl 4-hydroxylase subunit beta): EXP from CTD; IAGP from ClinVar PMID:25741868
- SEC24D (SEC24 homolog D, COPII component): EXP from CTD

Disease: Cole-Carpenter syndrome
An osteogenesis imperfecta characterized by craniosynostosis, communicating hydrocephalus, ocular proptosis, marked postnatal growth failure, and distinctive facial appearance.
Identifier: DOID:0060438
Synonyms: bone fragility with craniosynostosis, ocular proptosis, hydrocephalus, and distinctive facial features
Parent terms: is a hydrocephalus; is a osteogenesis imperfecta; is a syndrome; is a craniosynostosis; is a Eye Abnormalities
Child terms with annotated genes: Cole-Carpenter Syndrome 2 (1); Cole-Carpenter Syndrome 1 (1)
